heptose 7-phosphate kinase activity
Pseudomonas aeruginosa PAO1, Gene Ontology annotations

Catalysis of the reaction: D-alpha,beta-D-heptose-7-phosphate + ATP = D-beta-D-heptose-1,7-bisphosphate + ADP.

Identifier: GO:0033785
Synonyms: D-alpha,beta-D-heptose 7-phosphate 1-kinase activity
Parent terms: is a carbohydrate kinase activity
Aspect: molecular function
Evidence codes: IBA biological aspect of ancestor; IEA electronic annotation

Genes annotated directly (1):
- rfaE (bifunctional heptose 7-phosphate kinase/heptose 1-phosphate adenyltransferase): enables, IEA; IBA
